# nci-h1650 cell

Organism: Homo sapiens
Source: Harmonizome dataset TISSUES Text-mining Tissue Protein Expression Evidence Scores
Set type: tissue
Association: protein-tissue associations from automated text-mining of biomedical literature
Measurement: association by text-mining

Human lung bronchoalveolar carcinoma cell line, tumor stage 3B, derived from pleural effusion. (BRENDA Tissue and Enzyme Source Ontology, BTO_0005243)

Genes (7):
- PCSK9 (proprotein convertase subtilisin/kexin type 9)
- RET (ret proto-oncogene)
- CDH2 (cadherin 2)
- PTEN (phosphatase and tensin homolog)
- CDH1 (cadherin 1)
- EGFR (epidermal growth factor receptor)
- AKT1 (AKT serine/threonine kinase 1)
